familial hypertryptophanemia
Xenopus laevis, Alliance of Genome Resources disease annotations

An amino acid metabolic disorder characterized by elevated urine and plasma tryptophan levels that has material basis in homozygous or compound heterozygous mutation in the TDO2 gene on chromosome 4q32.1.

Identifier: DOID:0111703
Synonyms: Hypertryptophanemia; HYPTRP
Parent terms: is a autosomal recessive disease; is a amino acid metabolic disorder
Evidence codes: IEA electronic annotation

Associated genes (1):
- tdo2.L (tryptophan 2,3-dioxygenase L homeolog): implicated via orthology, IEA based on TDO2 (Hsa)
